intracellular lipid transport
Gallus gallus, Gene Ontology annotations

The directed movement of lipids within cells.

Identifier: GO:0032365
Parent terms: is a lipid transport; is a intracellular transport
Child terms with annotated genes: carnitine shuttle (2); long-chain fatty acid import into peroxisome (3); intracellular sterol transport (22); ER to Golgi ceramide transport (1)
Aspect: biological process
Evidence codes: IEA electronic annotation

Genes annotated directly (1):
- NPC1 (NPC intracellular cholesterol transporter 1): involved in, IEA

Further genes annotated to more specific terms (27):
RAB7A, ARV1, ABCD4, RILP, NPC2, LOC112532644, OSBP, PIP4K2A, VPS4A, GRAMD1C, CPT2, ABCA1, SERAC1, OSBPL2, CERT1, TPCN2, VPS53, VPS54, LDLRAP1, SLC25A20, ABCD3, ABCG1, RELCH, ABCD2, GRAMD1B,
STAR, STARD4
